Organism: Homo sapiens
Source: Enrichr library Virus-Host PPI P-HIPSTer 2020
Set type: human proteins that interact, or are predicted to interact, with a virus or viral protein
Resource: http://phipster.org/

Genes (26):
ATM, BAG3, BRCA1, CDK2, CSNK2A1, CTNNB1, ELAVL1, FN1, GRB2, GSK3B, ITGA4, NPM1, RB1, RBL1, RBL2, SRC, STAT1, STAT3, TAP2, TARS1, TERF1, TERF2, TK1, TRIM28, VCAM1,
VCP

Gene set: Human papillomavirus 127 E1
